Gene set: chmp2a
Species: Homo sapiens
Database: Harmonizome dataset GeneRIF Biological Term Annotations
Description: charged multivesicular body protein 2A. CHMP2A belongs to the chromatin-modifying protein/charged multivesicular body protein (CHMP) family. These proteins are components of ESCRT-III (endosomal sorting complex required for transport III), a complex involved in degradation of surface receptor proteins and formation of endocytic multivesicular bodies (MVBs). Some CHMPs have both nuclear and cytoplasmic/vesicular distributions, and one such CHMP, CHMP1A (MIM 164010), is required for both MVB formation and regulation of cell cycle progression (Tsang et al., 2006 [PubMed 16730941]).[supplied by OMIM, Mar 2008] (NCBI Entrez Gene Database, 27243)
Set type: biological term
Association: gene-biological term associations from literature-supported statements describing functions of genes
Measurement: association by literature curation

Genes (6):
- CHMP3 (charged multivesicular body protein 3)
- CHMP4A (charged multivesicular body protein 4A)
- VPS28 (VPS28 subunit of ESCRT-I)
- CHMP4B (charged multivesicular body protein 4B)
- AP1G2 (adaptor related protein complex 1 subunit gamma 2)
- CHMP2A (charged multivesicular body protein 2A)
